Organism: Macaca mulatta
Source: Gene Ontology annotations
Aspect: biological process
Evidence codes: IEA electronic annotation

Genes annotated directly (3):
- SHMT1 (serine hydroxymethyltransferase 1): involved in, IEA
- SHMT2 (serine hydroxymethyltransferase 2): involved in, IEA
- SRR (serine racemase): involved in, IEA

Further genes annotated to more specific terms (7):
AGXT, LOC715687, PHGDH, PSAT1, PSPH, SDS, SDSL

GO term: L-serine metabolic process
The chemical reactions and pathways involving L-serine, the L-enantiomer of serine, i.e. (2S)-2-amino-3-hydroxypropanoic acid.
Identifier: GO:0006563
Synonyms: L-serine metabolism
Parent terms: is a proteinogenic amino acid metabolic process
Child terms with annotated genes: L-serine biosynthetic process (4); L-serine catabolic process (5)
